Set: ELK4
Organism: Homo sapiens
Source: Harmonizome dataset ENCODE Transcription Factor Targets (part 1 of 2)
Set type: transcription factor
Association: target gene-transcription factor associations by binding of transcription factor near transcription start site of gene
Measurement: transcription factor DNA-binding by ChIP-seq
ELK4, ETS-domain protein (SRF accessory protein 1). This gene is a member of the Ets family of transcription factors and of the ternary complex factor (TCF) subfamily. Proteins of the TCF subfamily form a ternary complex by binding to the the serum response factor and the serum reponse element in the promoter of the c-fos proto-oncogene. The protein encoded by this gene is phosphorylated by the kinases, MAPK1 and MAPK8. Several transcript variants have been described for this gene. [provided by RefSeq, Jul 2008] (NCBI Entrez Gene Database, 2005)
Link: http://www.ncbi.nlm.nih.gov/gene/2005

Genes (6057):
AAAS AACS AADAT AAGAB AAK1 AAMP AAR2 AARSD1 AATF ABCA15P ABCA5 ABCB7 ABCB8 ABCC1 ABCC10 ABCC5 ABCD1 ABCD3 ABCD4 ABCG1 ABHD11 ABHD13 ABHD14A ABHD14A-ACY1 ABHD14B
ABHD17B ABHD17C ABHD18 ABHD2 ABI1 ABI2 ABITRAM ABL1 ABRAXAS2 ABT1 ABTB1 ABTB2 ACAA1 ACAA2 ACAD10 ACAD11 ACAD9 ACAP2 ACAP3 ACAT2 ACBD3 ACBD5 ACBD6 ACCS ACD
ACER2 ACIN1 ACLY ACO2 ACOT13 ACOT8 ACOT9 ACOX1 ACOX3 ACP1 ACP2 ACP3 ACSF3 ACSS2 ACTB ACTG1 ACTL6A ACTMAP ACTN1 ACTN3 ACTR10 ACTR1A ACTR2 ACTR3 ACTR3C
ACTR6 ACTRT3 ACY1 ACYP1 ACYP2 ADAM10 ADAM15 ADAM17 ADAM9 ADAMTS1 ADAMTSL5 ADAT1 ADAT2 ADAT3 ADCK1 ADCK5 ADGRE2 ADGRE5 ADGRG3 ADH5 ADI1 ADIPOR1 ADIPOR2 ADK ADM
ADNP ADO ADPGK ADPRM ADPRS ADRM1 ADSL ADSS2 AEN AFF1 AFF4 AFG1L AFG2B AFG3L2 AFTPH AGAP11 AGAP3 AGBL3 AGBL5 AGGF1 AGL AGMAT AGO3 AGPAT1 AGPAT2
AGPS AGTRAP AHCTF1 AHCYL2 AHNAK AHNAK2 AHSA1 AHSA2P AIFM1 AIFM2 AIMP1 AIMP2 AIP AJUBA AK2 AK3 AK9 AKAP10 AKAP17A AKAP8 AKIRIN1 AKIRIN2 AKR1A1 AKR1B1 AKT1S1
AKTIP ALAD ALCAM ALDH16A1 ALDH3A2 ALDH3B1 ALDH7A1 ALDOA ALG10 ALG10B ALG13 ALG14 ALG2 ALG3 ALG5 ALG8 ALKBH1 ALKBH2 ALKBH4 ALKBH5 ALKBH6 ALKBH8 ALMS1 ALOXE3 ALPK1
ALS2 ALS2CL ALX1 ALYREF AMACR AMDHD1 AMDHD2 AMER1 AMIGO2 AMN1 AMOTL2 ANAPC1 ANAPC11 ANAPC13 ANAPC15 ANAPC2 ANAPC4 ANAPC5 ANAPC7 ANG ANGEL1 ANGEL2 ANGPTL5 ANKAR ANKEF1
ANKHD1 ANKHD1-EIF4EBP3 ANKIB1 ANKMY2 ANKRA2 ANKRD10 ANKRD11 ANKRD12 ANKRD13C ANKRD13C-DT ANKRD13D ANKRD16 ANKRD17 ANKRD24 ANKRD30BL ANKRD31 ANKRD34A ANKRD37 ANKRD39 ANKRD40 ANKRD42 ANKRD49 ANKRD54 ANKS1A ANKS3
ANO6 ANO8 ANP32E ANTKMT ANTXR1 ANXA11 ANXA2 ANXA2R ANXA3 ANXA4 ANXA5 AOPEP AP1AR AP1B1 AP1G1 AP1M1 AP1S2 AP2A1 AP2B1 AP2S1 AP3B1 AP3B2 AP3D1 AP3M1 AP3S1
AP3S2 AP4B1 AP4E1 AP4M1 AP4S1 AP5M1 AP5Z1 APAF1 APBA3 APBB3 APC APEH APEX1 APEX2 APH1A APIP APLF APMAP APOM APOO APPL2 APRT APTX AQR ARAF
ARAP1 ARB2A ARC ARCN1 AREL1 ARF3 ARF4 ARF6 ARFGEF2 ARFIP1 ARFIP2 ARFRP1 ARGLU1 ARHGAP1 ARHGAP11A ARHGAP11B ARHGAP12 ARHGAP19 ARHGAP19-SLIT1 ARHGAP42 ARHGDIA ARHGEF1 ARHGEF12 ARHGEF18 ARHGEF2
ARHGEF3 ARHGEF39 ARID2 ARID3B ARID4A ARID4B ARIH1 ARIH2 ARIH2OS ARK2N ARL14EP ARL15 ARL16 ARL2 ARL2-SNX15 ARL2BP ARL4A ARL5B ARL6 ARL6IP1 ARL6IP4 ARL8B ARMC10 ARMC12 ARMC5
ARMC6 ARMC9 ARMCX5 ARMCX5-GPRASP2 ARPC1A ARPC1B ARPC2 ARPC3 ARPC4 ARPC4-TTLL3 ARPC5 ARPC5L ARPP19 ARRDC1-AS1 ARRDC2 ARSD ARSK ARV1 ASAH2B ASB1 ASB16-AS1 ASB3 ASB6 ASB8 ASCC2
ASF1B ASH1L ASH2L ASNS ASPH ASPHD1 ASPM ASPSCR1 ASTE1 ASXL1 ASXL2 ATAD1 ATAD2 ATAD2B ATAD5 ATE1 ATF1 ATF4 ATF6 ATF7IP ATG101 ATG12 ATG13 ATG14 ATG16L1
ATG2A ATG2B ATG3 ATG4A ATG4B ATG4C ATG5 ATG7 ATIC ATM ATMIN ATP11C ATP13A1 ATP1B1 ATP5F1A ATP5F1B ATP5F1C ATP5F1E ATP5IF1 ATP5MC1 ATP5MC2 ATP5ME ATP5MF ATP5MF-PTCD1 ATP5MG
ATP5MJ ATP5MK ATP5PB ATP5PD ATP5PF ATP6AP2 ATP6V0C ATP6V0D1 ATP6V1A ATP6V1D ATP6V1E1 ATP6V1G2 ATP6V1H ATP7A ATPSCKMT ATR ATRAID ATXN1 ATXN2 ATXN2L ATXN7L3B AUP1 AURKA AURKAIP1 AURKB
AVL9 AVPI1 AXDND1 AZI2 AZIN1 B2M B3GALNT2 B3GALT4 B3GALT6 B3GAT3 B3GNT1 B3GNT2 B4GALT1 B4GALT7 B9D1 BABAM1 BACC1 BAD BAG1 BAG3 BAG4 BAG5 BAK1 BANF1 BANP
BATF2 BAX BAZ1A BAZ2A BBIP1 BBLN BBS1 BBS10 BBS4 BCAP29 BCAP31 BCAS3 BCCIP BCDIN3D BCKDHA BCL10 BCL2L1 BCL2L12 BCL2L13 BCL2L2 BCL2L2-PABPN1 BCL6 BCL7B BCLAF1 BCOR
BDH2 BDNF-AS BDP1 BECN1 BET1 BET1L BFAR BHLHE40 BICD2 BICDL1 BICDL3P BICRA BIN1 BIN3 BIRC2 BIRC3 BIRC6 BIVM BKGD BLCAP BLM BLOC1S1 BLOC1S1-RDH5 BLOC1S2 BLOC1S3
BLOC1S4 BLOC1S5 BLOC1S5-TXNDC5 BLOC1S6 BLTP2 BLTP3A BLZF1 BMP2K BMPR1A BMS1 BMS1P4 BNIP1 BNIP2 BNIP3L BOD1L1 BOP1 BORA BORCS5 BORCS6 BORCS8 BORCS8-MEF2B BPGM BRAP BRAT1 BRCA1
BRCA2 BRCC3 BRD9 BRF2 BRI3BP BRIP1 BRIX1 BRME1 BRMS1 BRWD1 BRWD1-AS1 BRWD3 BTAF1 BTBD1 BTBD19 BTBD8 BTF3 BTF3L4 BTG1 BTG3 BTN3A3 BTRC BUB1B BUB3 BUD13
BUD31 BZW1 BZW2 C10orf88 C11orf24 C11ORF48 C11orf58 C11orf65 C11orf71 C12orf57 C12orf60 C14orf119 C14orf93 C15orf40 C15orf61 C16orf46 C16orf86 C17orf100 C17orf58 C17orf75 C18ORF21 C18orf32 C19orf12 C19orf25 C19orf33
C19orf44 C19orf47 C19orf48P C19orf53 C19orf73 C1D C1GALT1C1 C1orf122 C1orf216 C1orf220 C1orf50 C1orf52 C1orf74 C1QBP C1QTNF6 C1RL C1RL-AS1 C20orf144 C21orf91 C22orf46P C2CD3 C2orf15 C2orf42 C2orf68 C2orf76
C3orf18 C3orf38 C4orf33 C4orf46 C5orf15 C5orf22 C5orf34 C6orf120 C6orf52 C6orf62 C6orf89 C7orf25 C8G C8orf44 C8orf44-SGK3 C8orf58 C8orf74 C8orf76 C8orf82 C9orf163 C9orf40 C9orf43 C9orf72 C9orf78 C9orf85
CA5BP1 CAAP1 CAB39 CABLES2 CACNB3 CACTIN CACYBP CAGE1 CALM2 CALR3 CALU CAMKMT CAMTA1 CANT1 CANX CAP1 CAP2 CAPN10 CAPN15 CAPNS1 CAPRIN1 CAPRIN2 CAPS2 CAPZA1 CAPZB
CARD8 CARD8-AS1 CARF CARS1 CARS2 CASC2 CASKIN2 CASP2 CASP4 CASP9 CAST CATSPERD CAVIN1 CAVIN3 CBLL1 CBR1 CBR4 CBS CBX3 CBX4 CBX5 CBX8 CC2D1A CC2D1B CCAR2
CCDC102B CCDC107 CCDC120 CCDC121 CCDC122 CCDC126 CCDC134 CCDC137 CCDC14 CCDC142 CCDC150 CCDC157 CCDC163 CCDC171 CCDC174 CCDC18 CCDC180 CCDC191 CCDC22 CCDC24 CCDC25 CCDC28A CCDC32 CCDC34 CCDC38
CCDC40 CCDC47 CCDC50 CCDC51 CCDC57 CCDC59 CCDC6 CCDC61 CCDC7 CCDC71 CCDC71L CCDC77 CCDC78 CCDC82 CCDC85B CCDC88A CCDC9 CCDC90B CCDC97 CCM2 CCNA2 CCNB1 CCNB2 CCNC CCNDBP1
CCNG2 CCNH CCNI CCNK CCNL1 CCNL2 CCNQ CCNT1 CCNT2 CCP110 CCPG1 CCRL2 CCT2 CCT3 CCT4 CCT5 CCT6A CCT6A2P CCT6B CCT7 CCT8 CCZ1 CD164 CD2BP2 CD44
CD46 CD55 CD59 CD63 CD68 CD9 CDC123 CDC20 CDC26 CDC27 CDC37 CDC37L1 CDC40 CDC42 CDC42EP2 CDC42EP4 CDC42SE1 CDC45 CDC50A CDC6 CDC73 CDCA3 CDCA4 CDCA5 CDCA7L
CDCA8 CDCP2 CDIPT CDK10 CDK11A CDK11B CDK12 CDK13 CDK17 CDK2 CDK20 CDK2AP2 CDK4 CDK5 CDK5RAP1 CDK5RAP2 CDK5RAP3 CDK7 CDK9 CDKAL1 CDKL3 CDKN1A CDKN2AIP CDKN2B-AS1 CDNF
CEBPZ CELF1 CELSR3 CENPC CENPH CENPK CENPL CENPN CENPO CENPP CENPQ CENPT CENPU CEP104 CEP120 CEP126 CEP135 CEP162 CEP164 CEP170 CEP170B CEP19 CEP20 CEP290 CEP295
CEP44 CEP55 CEP57 CEP63 CEP76 CEP89 CEP95 CEP97 CEPT1 CERS5 CES2 CFAP119 CFAP20 CFAP210 CFAP263 CFAP298 CFAP300 CFAP36 CFAP410 CFAP418 CFAP43 CFAP52 CFAP57 CFAP61 CFAP68
CFDP1 CFL1 CFL1P1 CFLAR CGGBP1 CHCHD2 CHCHD3 CHCHD4 CHCHD5 CHD1L CHD9 CHERP CHIC2 CHM CHMP1A CHMP1B CHMP3 CHMP4A CHMP4B CHMP4C CHMP5 CHORDC1 CHP1 CHPF CHPF2
CHRAC1 CHST3 CHTOP CHUK CHURC1 CHURC1-FNTB CIAO1 CIAO2A CIAO2B CIAO3 CIAPIN1 CIB1 CIB2 CIDECP1 CIMIP5 CINP CIP2A CIPC CIRBP CIRBP-AS1 CIRSR CKS1B CKS2 CLASP1 CLASRP
CLBA1 CLCC1 CLCN2 CLCN6 CLDN12 CLDN23 CLDND2 CLEC16A CLHC1 CLINT1 CLIP1 CLK2 CLN3 CLN5 CLNS1A CLP1 CLPB CLPTM1 CLPTM1L CLPX CLTA CLTB CLTC CMC1 CMC2
CMC4 CMPK1 CMTR2 CNDP2 CNIH1 CNOT10 CNOT11 CNOT2 CNPPD1 CNPY2 CNPY3 CNST CNTROB COA1 COA4 COA5 COA6 COA8 COASY COG1 COG2 COG3 COG4 COG7 COG8
COL1A1 COL4A3 COL4A4 COL7A1 COMMD10 COMMD2 COMMD4 COMMD6 COMMD8 COMMD9 COMTD1 COP1 COPA COPB1 COPB2 COPE COPG1 COPS2 COPS3 COPS4 COPS5 COPS7A COPS7B COPS8 COPS9
COPZ1 COQ10B COQ3 COQ4 COQ5 COQ6 COQ7 COQ8A COQ8B COQ9 CORO1B CORO1C CORO7 CORO7-PAM16 COX10 COX14 COX15 COX16 COX17 COX18 COX19 COX20 COX4I1 COX5B COX6A1
COX6B1 COX6C COX7A2 COX7A2L COX7C COX8A COXFA4 CPAP CPEB3 CPEB4 CPLANE2 CPNE1 CPNE8 CPOX CPSF1 CPSF3 CPSF4 CPSF7 CPT2 CPTP CRACR2B CRADD CRBN CRCP CREB3
CREB3L4 CREBL2 CREBRF CREBZF CRELD1 CREM CRIP1 CRIPT CRK CRKL CRLF3 CRTC2 CRY2 CRYZL1 CS CSAD CSF2RA CSGALNACT2 CSKMT CSNK1A1 CSNK1E CSNK1G1 CSNK1G2 CSNK1G3 CSNK2A1
CSPP1 CSRNP2 CSRP1 CSTF1 CSTF2 CSTF2T CSTF3 CSTPP1 CT83 CTBP2 CTDNEP1 CTDP1 CTDSP1 CTDSP2 CTDSPL2 CTNNB1 CTNNBIP1 CTNNBL1 CTNS CTPS2 CTR9 CTSA CTSC CTSZ CTTN
CTTNBP2NL CTU1 CUL1 CUL4A CUL5 CUL7 CUTA CUTC CWC15 CWC22 CWC25 CWC27 CWF19L1 CWF19L2 CXADR CXCL2 CXCL8 CXorf38 CXorf58 CXXC1 CYB561 CYB561A3 CYB561D1 CYB561D2 CYB5B
CYB5D1 CYB5D2 CYB5R1 CYB5R4 CYBC1 CYCS CYP20A1 CYP46A1 CYP4V2 CYP51A1 CYREN CYRIB CYSRT1 CYSTM1 CYTH2 CZIB DAAM1 DAB2 DAD1 DALRD3 DAP DAP3 DAPK3 DARS1 DARS2
DAZAP1 DAZAP2 DBF4 DBF4B DBI DBNL DBR1 DBT DCAF1 DCAF10 DCAF11 DCAF12 DCAF13 DCAF15 DCAF16 DCAF17 DCAF4 DCAF6 DCAF7 DCAF8 DCAKD DCDC1 DCK DCLK2 DCLRE1A
DCLRE1B DCLRE1C DCP1A DCPH1 DCTN1 DCTN3 DCTN4 DCTN5 DCTN6 DCTPP1 DCUN1D3 DCUN1D5 DDA1 DDAH1 DDB1 DDHD1 DDHD2 DDI2 DDIAS DDIT3 DDIT4 DDOST DDX1 DDX11 DDX12P
DDX18 DDX19A DDX19B DDX20 DDX21 DDX23 DDX24 DDX27 DDX31 DDX39A DDX39B DDX3X DDX41 DDX42 DDX46 DDX47 DDX49 DDX5 DDX50 DDX55 DDX56 DDX59 DDX60 DDX60L DEAF1
DECR1 DEDD DELE1 DENND1A DENND3 DENND6A DENND6B DENR DEPDC1B DEPDC5 DEPP1 DERL1 DERL2 DESI2 DFFA DFFB DGKH DGUOK DHDDS DHFR DHFR2 DHODH DHPS DHRS1 DHRS12
DHRS3 DHRS7 DHRS7B DHTKD1 DHX15 DHX30 DHX33 DHX34 DHX36 DHX38 DHX8 DHX9 DIABLO DIAPH1 DIAPH2 DIAPH3 DICER1 DICER1-AS1 DIDO1 DIMT1 DIP2B DIPK2A DIS3 DIS3L2 DKC1
DLEU2 DLG1 DLG2 DLGAP5 DLST DLX4 DMAC1 DMAC2 DMAP1 DMTF1 DMWD DNA2 DNAAF10 DNAAF19 DNAAF2 DNAAF4-CCPG1 DNAAF5 DNAAF8 DNAH3 DNAH7 DNAI1 DNAI4 DNAI7 DNAJA1 DNAJA3
DNAJB1 DNAJB11 DNAJB12 DNAJB14 DNAJB9 DNAJC1 DNAJC14 DNAJC16 DNAJC17 DNAJC2 DNAJC21 DNAJC24 DNAJC25 DNAJC25-GNG10 DNAJC27 DNAJC27-AS1 DNAJC4 DNAJC7 DNAJC9 DNAJC9-AS1 DNAL1 DNASE1L1 DNLZ DNM2 DNMT1
DNTTIP1 DNTTIP2 DOCK4 DOCK7 DOP1A DORIP1 DPAGT1 DPCD DPH2 DPH3 DPH6 DPH7 DPM1 DPM2 DPM3 DPP3 DPP8 DPP9 DPY19L1 DPY19L3 DPY19L4 DR1 DRAM2 DRC8 DRG2
DROSHA DSCC1 DSG2 DSTYK DTL DTWD1 DTX3L DTYMK DUS1L DUS3L DUSP1 DUSP10 DUSP12 DUSP2 DUSP22 DUSP28 DUSP4 DUSP5 DUSP6 DUT DVL2 DXO DYNC1I2 DYNC2I2 DYNC2LI1
DYNLL1 DYNLRB1 DYNLRB2 DYNLT1 DYNLT2 DYNLT2B DYNLT4 DYRK1A DZANK1 DZIP3 E2F2 E2F3 E2F4 E2F7 E4F1 EAF1 EAPP EARS2 EBNA1BP2 ECD ECE2 ECH1 ECHDC1 ECI1 EDC3
EDC4 EDEM2 EDEM3 EDRF1 EEA1 EED EEF1A1 EEF1AKMT1 EEF1AKMT2 EEF1B2 EEF1G EEF2 EEF2K EEFSEC EEIG2 EFCAB11 EFCAB14 EFCAB6 EFCAB7 EFEMP2 EFHC1 EFL1 EFTUD2 EGFR EGLN3
EGR1 EGR3 EGR4 EHBP1L1 EHD1 EHD4 EHMT1 EID1 EIF1 EIF1AD EIF1B EIF2A EIF2AK1 EIF2AK3 EIF2AK4 EIF2B1 EIF2B2 EIF2B4 EIF2B5 EIF2D EIF2S1 EIF2S2 EIF2S3 EIF3A EIF3B
EIF3D EIF3E EIF3F EIF3G EIF3H EIF3I EIF3J EIF3L EIF3M EIF4A1 EIF4A2 EIF4B EIF4E EIF4E2 EIF4EBP1 EIF4EBP2 EIF4ENIF1 EIF4G1 EIF4G2 EIF5 EIF5A EIF5A2 EIF5B EIF6 EIPR1
ELAC1 ELAC2 ELAVL1 ELF3 ELF4 ELK1 ELK4 ELL ELMOD2 ELOA ELOC ELOF1 ELP1 ELP2 ELP3 ELP5 ELP6 EMC2 EMC3 EMC4 EMC6 EMC7 EMC8 EME1 EME2
EMG1 EML4 EMSY ENDOV ENKD1 ENO1 ENO1-AS1 ENO3 ENOPH1 ENOX2 ENTPD7 ENTR1 ENY2 EOGT EOLA1 EOLA2 EP300 EP400 EPB41L4B EPB41L5 EPC1 EPC2 EPCIP-AS1 EPDR1 EPM2AIP1
EPN1 EPPK1 ERBB2 ERBIN ERC1 ERCC1 ERCC3 ERCC5 ERCC6 ERCC6L2 ERCC6L2-AS1 ERG28 ERGIC2 ERGIC3 ERH ERI1 ERI2 ERLEC1 ERLIN1 ERLIN2 ERMARD ERMP1 ERP29 ERP44 ESCO1
ESCO2 ESF1 ESRP2 ESRRA ESYT1 ETAA1 ETF1 ETFA ETFB ETFDH ETFRF1 ETHE1 ETS2 ETV3 ETV6 EVI5L EWSAT1 EWSR1 EXD1 EXD2 EXD3 EXO1 EXOC1 EXOC2 EXOC3
EXOC3-AS1 EXOC5 EXOC6B EXOC7 EXOC8 EXOSC10 EXOSC2 EXOSC3 EXOSC4 EXOSC5 EXOSC6 EXOSC8 EXT1 EXTL2 EXTL3 EYA3 FAABTP FAAP100 FAAP24 FADD FADS1 FAF1 FAF2 FAHD1 FAM110C
FAM111A FAM111B FAM114A2 FAM120B FAM120C FAM149B1 FAM151B FAM156A FAM161B FAM168A FAM168B FAM174A FAM174C FAM204A FAM20B FAM219A FAM227B FAM234A FAM24B FAM24B-CUZD1 FAM32A FAM3A FAM3C FAM50B FAM76B
FAM81A FAM86C2P FAM86HP FAM89B FAM8A1 FAM91A1 FANCC FANCD2 FANCF FANCG FANCI FANCL FANCM FANK1 FARS2 FARSA FARSB FASN FASTKD3 FASTKD4 FASTKD5 FAU FBH1 FBL FBXL12
FBXL13 FBXL15 FBXL17 FBXL18 FBXL19 FBXL19-AS1 FBXL6 FBXL9P FBXO11 FBXO15 FBXO22 FBXO25 FBXO28 FBXO31 FBXO33 FBXO36 FBXO38 FBXO4 FBXO45 FBXO48 FBXO5 FBXO8 FBXO9 FBXW11 FBXW2
FBXW5 FBXW7 FBXW8 FBXW9 FCF1 FCHSD2 FCSK FDFT1 FDPS FDX1 FDX2 FDXACB1 FDXR FEM1A FEM1B FEN1 FER FERMT1 FERMT2 FERRY3 FGF7 FHIP1B FIBCD1 FIBP FICD
FIG4 FIRRM FIS1 FITM2 FIZ1 FKBP10 FKBP14 FKBP15 FKBP1A FKBP1A-SDCBP2 FKBP2 FKBP3 FKBP7 FKBP9 FLAD1 FLCN FLJ21408 FLJ33534 FLJ37035 FLJ42351 FLOT2 FLVCR1 FLVCR1-DT FMC1 FNBP4
FNDC3A FNDC8 FNTA FOS FOSB FOSL1 FOSL2 FOXA3 FOXH1 FOXJ3 FOXN2 FOXRED1 FPGS FPGT FPGT-TNNI3K FRA10AC1 FRG1 FRRS1 FRS2 FRYL FSAF1 FSIP1 FTH1 FTO FTSJ1
FTSJ3 FUBP1 FUBP3 FUCA2 FUNDC2 FURIN FUS FUT4 FUT8 FYRD1 FZD1 FZD4 FZD7 FZR1 G2E3 G3BP1 G3BP2 G6PC3 G6PD GABARAP GABARAPL2 GABPA GABPB1 GABPB1-IT1 GABPB2
GADD45A GADD45B GAK GALE GALK2 GALNS GALNT7 GALNT9 GAN GANC GAPDH GAPVD1 GAR1 GARRE1 GARS1 GART GAS1 GAS5 GATA6 GATAD1 GATAD2A GATAD2B GATD3 GBA1 GBA1LP
GBA2 GBF1 GBP2 GCA GCAT GCC2 GCDH GCFC2 GCH1 GCHFR GCN1 GCSH GDAP1 GDAP2 GDE1 GDF9 GDI2 GDPGP1 GEMIN2 GEMIN6 GEMIN7 GEMIN8 GEMIN8P4 GEN1 GET3
GFM1 GFM2 GFOD2 GFOD3P GFUS GGA1 GGA3 GGCT GGCX GGPS1 GGT7 GHDC GHITM GID8 GIN1 GINS2 GINS3 GIT2 GJB3 GJB5 GJC2 GJD3 GLB1L GLE1 GLI1
GLI4 GLIPR1L2 GLRX GLRX2 GLRX3 GLRX5 GLS GLT8D1 GLTP GLTPD2 GLYCTK GMCL1 GMEB1 GMEB2 GMFB GMPR2 GMPS GNAI3 GNB2 GNG12 GNG3 GNG5 GNL2 GNL3L GNPAT
GNPNAT1 GNPTG GOLGA1 GOLGA2 GOLGA4 GOLGA5 GOLGA7 GOLGA8B GOLGB1 GOLIM4 GOLM2 GOLPH3 GOLT1B GON4L GON7 GORAB GORASP1 GORASP2 GOSR1 GOSR2 GOT1 GPAA1 GPATCH1 GPATCH11 GPATCH2
GPATCH2L GPATCH3 GPATCH4 GPATCH8 GPBP1L1 GPN1 GPN2 GPR107 GPR108 GPR137 GPR35 GPR62 GPRC5A GPRIN1 GPS1 GPS2 GPX1 GPX4 GRB2 GRIPAP1 GRK5 GRK6 GRN GRPEL2 GRSF1
GRWD1 GSDMC GSE1 GSK3A GSK3B GSPT1 GSR GSS GSTA4 GSTCD GSTK1 GSTO2 GSTT1 GSTZ1 GTF2A1 GTF2A2 GTF2E2 GTF2F1 GTF2H1 GTF2H2C GTF2H2C_2 GTF2H3 GTF2I GTF2IRD1 GTF3C1
GTF3C2 GTF3C3 GTF3C4 GTF3C6 GTPBP10 GTPBP2 GTPBP3 GTPBP4 GTPBP8 GTSE1 GTSE1-DT GUCD1 GUF1 GUK1 GUSBP1 GXYLT1 GYG2 GYS1 H1-2 H1-4 H2AC11 H2AC12 H2AC15 H2AC17 H2AC20
H2AC21 H2AC4 H2AC6 H2AC7 H2AC8 H2AX H2BC10 H2BC11 H2BC12 H2BC15 H2BC17 H2BC21 H2BC3 H2BC4 H2BC5 H2BC7 H2BC8 H2BC9 H3-3B H3C1 H3C10 H3C12 H3C2 H3C3 H3C4
H3C7 H3C8 H4C1 H4C11 H4C16 H4C2 H4C3 H4C4 H4C5 H4C8 H4C9 H6PD HADHA HADHB HAGH HAGHL HAL HAPSTR1 HARBI1 HARS1 HARS2 HASPIN HAT1 HAUS1 HAUS2
HAUS6 HAUS8 HAX1 HBP1 HCFC1 HCG11 HCG18 HCG25 HDAC1 HDAC2 HDAC6 HDAC7 HDAC8 HDDC2 HDDC3 HDGF HDHD2 HEATR1 HEATR5A HEATR5B HEATR6 HECTD1 HELB HELQ HEMK1
HENMT1 HERC4 HERPUD2 HES1 HES6 HES7 HEXA HEXA-AS1 HEXIM1 HGS HIBADH HIBCH HIF1AN HIGD2A HIGD2B HIKESHI HINT1 HIP1 HIPK1 HIPK3 HIRA HIRIP3 HJURP HLCS HM13
HMBOX1 HMBS HMG20A HMG20B HMGA1 HMGN2 HMGN4 HMGXB3 HMGXB4 HMOX2 HNRNPA0 HNRNPA1 HNRNPA1L2 HNRNPA1P10 HNRNPA2B1 HNRNPA3 HNRNPC HNRNPD HNRNPDL HNRNPF HNRNPH1 HNRNPH3 HNRNPLL HNRNPR HNRNPUL1
HNRNPUL2 HNRNPUL2-BSCL2 HOMER1 HOXB6 HOXC10 HOXC11 HOXC13 HOXC4 HOXC5 HOXC6 HOXC9 HP1BP3 HPD HPS1 HPS3 HPS5 HPS6 HRH1 HROB HS1BP3 HSBP1 HSD11B1L HSF1 HSP90AB1 HSP90B1
HSPA13 HSPA14 HSPA1L HSPA4 HSPA4L HSPA5 HSPA8 HSPA9 HSPB1 HSPB6 HSPBAP1 HSPBP1 HSPD1 HSPE1 HSPE1-MOB4 HSPH1 HTATIP2 HTATSF1 HTRA2 HUS1 HYCC2 HYOU1 HYPK IARS1 IBA57
ICA1L ICAM1 ICE1 ICE2 ID1 ID2 ID3 IDH1 IDH3B IDH3G IDI1 IDNK IER2 IER3 IER5 IFI27L1 IFI30 IFIT3 IFNAR1 IFT140 IFT20 IFT22 IFT46 IFT56 IFT70A
IFT70B IFT74 IFT80 IFT81 IFT88 IFTAP IGBP1 IGF2BP1 IGF2BP3 IGFBP6 IGHMBP2 IGSF9B IK IKBIP IKBKB IKBKE IL10RB IL11RA IL15 IL17RA IL17RC IL1RAP IL24 IL6ST ILF2
ILF3 ILK IMMT IMP3 IMP4 IMPA1 IMPDH1 IMPDH2 INCENP INF2 ING1 ING2 ING3 ING4 ING5 INIP INKA2 INO80 INO80B INO80B-WBP1 INO80C INO80D INO80E INPP5A INPP5K
INPPL1 INTS1 INTS11 INTS12 INTS14 INTS15 INTS2 INTS3 INTS4 INTS5 INTS7 INTS8 INTS9 INVS IP6K1 IP6K2 IPMK IPO13 IPO4 IPO7 IPO8 IPPK IQCH IQCK IQGAP1
IRAK1 IREB2 IRF2BP1 IRF2BP2 IRF2BPL IRF3 IRF7 IRGQ IRX3 ISCA1 ISCU ISG20 ISG20L2 IST1 ISY1 ISY1-RAB43 ITCH ITFG1 ITFG2 ITGA2 ITGA3 ITGAV ITGB1 ITGB1BP1 ITGB3BP
ITGB8 ITPA ITPKC ITPR1 ITSN1 ITSN2 IVNS1ABP IWS1 IZUMO4 JADE2 JAGN1 JKAMP JMJD4 JMJD6 JMJD8 JOSD1 JOSD2 JPX JRK JRKL JUN JUNB JUND KANSL2 KANSL3
KARS1 KAT5 KAT6A KAT6B KAT7 KATNA1 KATNB1 KATNIP KAZALD1 KBTBD2 KBTBD4 KCNB1 KCTD10 KCTD11 KCTD13 KCTD16 KCTD18 KCTD2 KCTD20 KCTD21 KCTD5 KCTD7 KDELR2 KDM1A KDM1B
KDM3A KDM4C KDM4D KDM5A KDM5C KDM6A KDM7A KDSR KGD4 KHDC4 KHDRBS1 KIAA0319 KIAA0319L KIAA0586 KIAA0753 KIAA0825 KIAA1143 KIAA1191 KIF11 KIF14 KIF15 KIF18A KIF18B KIF20B KIF22
KIF23 KIF24 KIF27 KIF2A KIF2C KIF4A KIF5B KIF9 KIFAP3 KIN KITLG KIZ KLF10 KLF11 KLF16 KLF9 KLHDC10 KLHDC2 KLHDC3 KLHDC4 KLHDC9 KLHL12 KLHL17 KLHL18 KLHL20
KLHL24 KLHL28 KLHL42 KLHL9 KLLN KMT2D KMT2E KMT5A KMT5B KNL1 KNOP1 KNSTRN KNTC1 KPNA1 KPNA4 KPNB1 KPTN KRABD4 KRABD5 KRIT1 KRR1 KRT10-AS1 KRT17 KRT18 KRT7
KRT8 KRT80 KRTCAP2 KTI12 KXD1 KYAT1 KYAT3 L3HYPDH L3MBTL2 LACC1 LAMA5 LAMP1 LAMTOR1 LAMTOR2 LAMTOR4 LAMTOR5 LANCL2 LAP3 LAPTM4A LARP4 LARP7 LARS1 LARS2 LAS1L LASP1
LATS1 LATS2 LCMT1 LCMT2 LCNL1 LCOR LDAF1 LDAH LDHA LDHB LDLR LEKR1 LEMD2 LEMD3 LENG1 LENG8 LENG9 LEO1 LEPROTL1 LETMD1 LGALS1 LGALS3 LHFPL5 LHPP LIAS
LIG4 LIMK2 LIN37 LIN54 LIN7C LINC00115 LINC00235 LINC00239 LINC00265 LINC00273 LINC00313 LINC00324 LINC00339 LINC00467 LINC00473 LINC00474 LINC00526 LINC01011 LINC01465 LINC01547 LINC01587 LINC01600 LINC01621 LINC02716 LINC02870
LINC03040 LIPT1 LIX1L LLGL2 LLPH LMAN2 LMBR1 LMBRD1 LMBRD2 LMF2 LMNA LMNB1 LNP1 LNPEP LOC100129361 LOC100129518 LOC100130451 LOC100130691 LOC100130950 LOC100130987 LOC100131496 LOC100131564 LOC100132356 LOC100133091 LOC100133315
LOC100268168 LOC100270746 LOC100272217 LOC100287015 LOC100287042 LOC100287944 LOC100288181 LOC100288842 LOC100288846 LOC100289230 LOC100289361 LOC100289495 LOC100289511 LOC100289561 LOC100294362 LOC100379224 LOC100499484 LOC100506023 LOC100506083 LOC100506207 LOC100506368 LOC100506469 LOC100506713 LOC100506746 LOC100506804
LOC100506844 LOC100507053 LOC100507250 LOC100507373 LOC100507462 LOC100507501 LOC100507564 LOC100507634 LOC100630918 LOC100630923 LOC143666 LOC145783 LOC148413 LOC153684 LOC284080 LOC284648 LOC285847 LOC286059 LOC344967 LOC374443 LOC389247 LOC391322 LOC399815 LOC440028 LOC440600
LOC642852 LOC643339 LOC643770 LOC644656 LOC644961 LOC646626 LOC647323 LOC648691 LOC648987 LOC652276 LOC728175 LOC728613 LOC728730 LOC730668 LOC81691 LOC91450 LOH12CR2 LONP1 LONP2 LONRF3 LPAR5 LPCAT1 LPCAT4 LPP LPP-AS2
LPXN LRBA LRCH1 LRCH3 LRFN4 LRIF1 LRIG2 LRP10 LRP5 LRP8 LRR1 LRRC24 LRRC27 LRRC28 LRRC40 LRRC41 LRRC45 LRRC46 LRRC47 LRRC49 LRRC57 LRRC58 LRRC59 LRRC61 LRRC8A
LRRC8B LRRFIP2 LRRIQ3 LRSAM1 LRTOMT LRWD1 LSG1 LSM1 LSM14B LSM3 LSM4 LSM5 LSR LTA4H LTAP1 LTN1 LTO1 LTV1 LUC7L LUC7L2 LUC7L3 LUZP6 LXN LYAR LYPLA2
LYRM1 LYRM2 LYRM4 LYRM7 LYSET LYSMD1 LYSMD3 LYSMD4 LZIC LZTFL1 LZTR1 M6PR MACROD1 MAD2L1 MAD2L1BP MADD MAEA MAF1 MAFG MAFG-AS1 MAGED1 MAGED2 MAGEF1 MAGI3 MAGOH
MAIP1 MAK16 MALAT1 MAML1 MAN1A2 MAN1B1 MAN1C1 MAN2A1 MAN2A2 MAN2C1 MANBAL MANF MAP1LC3B MAP1S MAP2K5 MAP3K1 MAP3K11 MAP3K13 MAP3K14 MAP3K6 MAP3K7 MAP3K8 MAP4K3 MAP4K4 MAPDA
MAPK14 MAPK1IP1L MAPK7 MAPK8IP3 MAPKAP1 MAPKAPK2 MAPKAPK5 MAPKAPK5-AS1 MAPKBP1 MAPRE1 MARCHF5 MARCHF6 MARCHF7 MARF1 MARK2 MARK3 MARS1 MARS2 MARVELD2 MASTL MAT2A MAT2B MAU2 MAZ MB21D2
MBD1 MBD2 MBD5 MBLAC1 MBNL1 MBNL2 MBOAT1 MBOAT7 MBTD1 MBTPS1 MBTPS2 MC1R MCAM MCAT MCCC2 MCEE MCL1 MCM3 MCM3AP MCM4 MCM5 MCM6 MCM7 MCM8 MCMBP
MCPH1 MCRIP1 MCRS1 MCTS1 MCTS2 MCU MDC1 MDH1 MDH2 MDM2 MDM4 MDN1 MEA1 MEAF6 MECR MED10 MED11 MED14 MED15 MED17 MED18 MED19 MED22 MED23 MED26
MED29 MED30 MED31 MED4 MED6 MED7 MED8 MEF2A MEF2D MEGF8 MEIG1 MEIS1 MELK MEMO1 MEN1 MEPCE MET METAP1 METAP2 METTL13 METTL14 METTL15 METTL17 METTL18 METTL21A
METTL23 METTL25 METTL25B METTL26 METTL2A METTL2B METTL3 METTL5 METTL6 METTL8 METTL9 MFAP1 MFAP3 MFN1 MFN2 MFSD1 MFSD11 MFSD12 MFSD8 MGA MGAT2 MGC72080 MGME1 MGST2 MGST3
MIA2 MIB2 MICOS10 MICOS10-NBL1 MICOS13 MICU1 MICU2 MID1IP1 MIDEAS MIDN MIEF1 MIEN1 MIER1 MIF4GD MIGA2 MIMS1 MINDY1 MINDY2 MINDY3 MINK1 MINPP1 MIOS MIPEP MIR1181 MIR1248
MIR1281 MIR1292 MIR1469 MIR153-1 MIR1538 MIR1539 MIR17HG MIR181A2HG MIR1908 MIR191 MIR1914 MIR1915 MIR1915HG MIR200C MIR22HG MIR2861 MIR3143 MIR3153 MIR3175 MIR3184 MIR3190 MIR3191 MIR3193 MIR3199-1 MIR3199-2
MIR320A MIR330 MIR3609 MIR3646 MIR3648-1 MIR3649 MIR3650 MIR3651 MIR3652 MIR3655 MIR3656 MIR3678 MIR3684 MIR3687-1 MIR3912 MIR3913-1 MIR3913-2 MIR3928 MIR3960 MIR3973 MIR423 MIR425 MIR4258 MIR4330 MIR4434
MIR4453 MIR4453HG MIR4470 MIR4479 MIR4482 MIR4505 MIR4515 MIR4519 MIR4521 MIR4523 MIR4530 MIR4645 MIR4663 MIR4664 MIR4674 MIR4678 MIR4690 MIR4716 MIR4727 MIR4733 MIR4734 MIR4738 MIR4754 MIR4757 MIR4767
MIR4781 MIR484 MIR611 MIR612 MIR632 MIR636 MIR638 MIR647 MIR658 MIR659 MIR663A MIR663B MIR7-3 MIR7-3HG MIR718 MIR760 MIR92B MIRLET7BHG MIRLET7I MIS12 MIS18BP1 MISP MITD1 MKKS MKLN1
MKRN1 MKRN2 MKRN3 MLEC MLF2 MLH1 MLKL MLLT11 MLLT6 MLST8 MLX MMAA MMACHC MMADHC MMGT1 MMP15 MMUT MNAT1 MNT MOAP1 MOB3A MOB3C MOB4 MOCS3 MOGS
MON1B MON2 MORC2 MORC3 MORF4L2 MORN1 MOSPD3 MPC2 MPDU1 MPHOSPH10 MPHOSPH6 MPLKIP MPPE1 MPV17 MPZL3 MRE11 MRM1 MRM2 MROH6 MROH8 MRPL1 MRPL10 MRPL11 MRPL12 MRPL13
MRPL16 MRPL17 MRPL18 MRPL20 MRPL21 MRPL24 MRPL27 MRPL28 MRPL3 MRPL30 MRPL33 MRPL34 MRPL38 MRPL39 MRPL4 MRPL40 MRPL42 MRPL43 MRPL44 MRPL46 MRPL47 MRPL48 MRPL49 MRPL51 MRPL52
MRPL53 MRPL54 MRPL58 MRPL9 MRPS10 MRPS11 MRPS12 MRPS14 MRPS16 MRPS18A MRPS18C MRPS2 MRPS21 MRPS22 MRPS23 MRPS26 MRPS28 MRPS30 MRPS31 MRPS33 MRPS34 MRPS35 MRPS7 MRRF MSANTD2
